Organism: Mus musculus
Source: MSigDB 2026.2.Mm, GO molecular function

Members (9):
Cyp1a1, Cyp2c29, Cyp2c37, Cyp2c38, Cyp2c39, Cyp2c50, Cyp2e1, Cyp4a10, Cyp4f18

Set: GOMF_LONG_CHAIN_FATTY_ACID_OMEGA_1_HYDROXYLASE_ACTIVITY
long-chain fatty acid omega-1 hydroxylase activity
Exact source: GO:0120319
